Compounds and their targets, Probes & Drugs
Organism: Homo sapiens

HM01: GHSR (agonist; biochemical pActivity 8.85)
PRALMORELIN: GHSR (agonist; biochemical pActivity 9.3); PGD (inhibitor)
Relamorelin: GHSR (agonist; drug target)
TZP-102: GHSR (agonist; drug target)
YIL781: GHSR (antagonist; biochemical pActivity 7.77); CYP2D6 (biochemical pActivity 4.89); KCNH2 (biochemical pActivity 5.8)
Abbott 14c: GHSR (antagonist; biochemical pActivity 8.15; cellular pActivity 8.15)
JMV3008: GHSR (antagonist; biochemical pActivity 8.25)
[18F]AQ-12: GHSR (antagonist; biochemical pActivity 8.33)
GSK1614343: GHSR (antagonist; biochemical pActivity 8.4)
GATA4-NKX2-5-IN-1: GHSR (biochemical pActivity 5.09; cellular pActivity 5.12); GATA4 (cellular pActivity 5.52); NKX2-5 (cellular pActivity 5.52)
PD181704: GHSR (biochemical pActivity 5.37)
KwFwLL-NH2: GHSR (biochemical pActivity 6.8; cellular pActivity 7.44)
PD160044: GHSR (biochemical pActivity 8.3)
SM-130,686: GHSR (biochemical pActivity 8.4)
BMS-317180: GHSR (biochemical pActivity 8.72; cellular pActivity 8.72)
GHRELIN: GHSR (biochemical pActivity 8.85; cellular pActivity 8.85)
CHEMBL3586032: GHSR (biochemical pActivity 9.02; cellular pActivity 7.51)
GSK894490A: GHSR (biochemical pActivity 9.1; cellular pActivity 9.1)
WFwLL-NH2: GHSR (cellular pActivity 6.28)
QwFwLL-NH2: GHSR (cellular pActivity 6.46)
WFwGG-NH2: GHSR (cellular pActivity 6.54)
DprwFwLL-NH2: GHSR (cellular pActivity 6.82)
DwFwLL-NH2: GHSR (cellular pActivity 6.9)
EP-51389: GHSR (cellular pActivity 7.2)
HwFwLL-NH2: GHSR (cellular pActivity 7.2)
PD079227: GHSR (cellular pActivity 7.44)
JMV 2959: GHSR (cellular pActivity 7.44)
AwFwLL-NH2: GHSR (cellular pActivity 7.55)
RwFwLL-NH2: GHSR (cellular pActivity 7.8)
PD079927: GHSR (cellular pActivity 8.28)
PD133300: GHSR (cellular pActivity 8.35)
PF-6870961: GHSR (inverse agonist; biochemical pActivity 7.13)
SM-130,686: GHSR (partial agonist; biochemical pActivity 9.22)
PFI-7: GID4 (inhibitor; biochemical pActivity 7.1; cellular pActivity 6.22)
Retatrutide: GIPR (agonist; biochemical pActivity 10.22); GLP1R (agonist; biochemical pActivity 8.62); GCGR (agonist; biochemical pActivity 8.25)
GIP-(6-30)-amide: GIPR (agonist; biochemical pActivity 8.5)
human GIP(5-30)NH2: GIPR (antagonist; biochemical pActivity 8.23)
human GIP(3-30)NH2: GIPR (antagonist; biochemical pActivity 8.64)
GRA-Ex-25: GIPR (biochemical pActivity 7.38; cellular pActivity 7.55); GCGR (biochemical pActivity 7.64; cellular pActivity 7.63); GLP1R (cellular pActivity 5.6)
GIP-(10-30): GIPR (partial agonist; biochemical pActivity 6.2)
